ATR (Homo sapiens): relations recorded in MSigDB transcription factor motif sets

ATR has its expression controlled by ELK1; LEF1; MAZ; SP1.